Organism: Homo sapiens
Source: Rat Genome Database disease ontology annotations
Evidence codes: EXP inferred from experiment; IAGP association of genotype and phenotype; IDA direct assay; IEP expression pattern; IMP mutant phenotype; ISO sequence orthology

Genes annotated directly (18):
- AGTR1 (angiotensin II receptor type 1): EXP from CTD PMID:16977796
- CDKN1A (cyclin dependent kinase inhibitor 1A): ISO PMID:18981426
- CDKN1B (cyclin dependent kinase inhibitor 1B): EXP from CTD PMID:16391232
- CLU (clusterin): treatment, ISO PMID:23051594
- DRD2 (dopamine receptor D2): EXP from CTD PMID:12727942
- ESR2 (estrogen receptor 2): IEP PMID:11081187
- GH1 (growth hormone 1): EXP from CTD PMID:19420816
- GHRH (growth hormone releasing hormone): IMP PMID:1425411
- GNAS (GNAS complex locus): IAGP PMID:2549426
- HNRNPK (heterogeneous nuclear ribonucleoprotein K): ISO PMID:12716410
- IGF1 (insulin like growth factor 1): EXP from CTD PMID:1611713
- IL6ST (interleukin 6 cytokine family signal transducer): ISO PMID:15538938
- MEN1 (menin 1): IDA PMID:12030908
- PRKCA (protein kinase C alpha): IAGP PMID:8077302
- PRL (prolactin): EXP from CTD PMID:2274009
- PTTG1 (PTTG1 regulator of sister chromatid separation, securin): ISO PMID:9092795
- RB1 (RB transcriptional corepressor 1): ISO PMID:10022766
- SRSF1 (serine and arginine rich splicing factor 1): IEP PMID:23462647

Further genes annotated to more specific terms (18):
AIP ALK AVPR1B BMP4 CDH23 CEBPD GNAI2 GPR101 GRK2 HPGD LZTR1 MAP2K2 MEIS1 MYC NOG NPY5R PTGS2 USP8

Disease: Pituitary Neoplasms
Neoplasms which arise from or metastasize to the PITUITARY GLAND. The majority of pituitary neoplasms are adenomas, which are divided into non-secreting and secreting forms. Hormone producing forms are further classified by the type of hormone they secrete. Pituitary adenomas may also be characterized by their staining properties (see ADENOMA, BASOPHIL; ADENOMA, ACIDOPHIL; and ADENOMA, CHROMOPHOBE). Pituitary tumors may compress adjacent structures, including the HYPOTHALAMUS, several CRANIAL NERVES, and the OPTIC CHIASM. Chiasmal compression may result in bitemporal HEMIANOPSIA.
Identifier: DOID:9002234
Synonyms: neoplasm of pituitary gland; pituitary gland neoplasm; pituitary neoplasm; Pituitary Tumor; pituitary tumors
Parent terms: is a hypothalamic neoplasm; is a pituitary gland disease; is a Endocrine Gland Neoplasms
Child terms with annotated genes: pituitary cancer (1); pituitary gland benign neoplasm (24)
